Organism: Mus musculus
Source: miEAA, GO Annotations indirect mature

microRNAs (79):
- mmu-miR-466o-3p
- mmu-miR-2136
- mmu-miR-1942
- mmu-miR-30e-5p
- mmu-miR-706
- mmu-miR-5101
- mmu-miR-1952
- mmu-miR-466f-3p
- mmu-miR-181c-5p
- mmu-miR-3089-5p
- mmu-miR-1981-5p
- mmu-miR-124-3p
- mmu-miR-466i-5p
- mmu-miR-344e-3p
- mmu-miR-1306-5p
- mmu-miR-181b-5p
- mmu-miR-290a-5p
- mmu-miR-764-5p
- mmu-miR-690
- mmu-miR-466a-3p
- mmu-miR-590-3p
- mmu-miR-223-3p
- mmu-miR-669l-5p
- mmu-miR-155-5p
- mmu-miR-3082-5p
- mmu-miR-669f-5p
- mmu-miR-344d-3p
- mmu-miR-665-3p
- mmu-miR-188-5p
- mmu-miR-128-3p
- mmu-miR-466e-3p
- mmu-miR-669m-3p
- mmu-miR-466m-3p
- mmu-miR-27a-3p
- mmu-miR-377-3p
- mmu-miR-466n-3p
- mmu-miR-466k
- mmu-miR-19b-3p
- mmu-miR-495-3p
- mmu-miR-1971
- mmu-miR-804
- mmu-miR-669a-5p
- mmu-miR-3473c
- mmu-miR-9-5p
- mmu-miR-410-3p
- mmu-miR-466d-5p
- mmu-miR-467g
- mmu-miR-362-3p
- mmu-miR-297b-3p
- mmu-miR-883b-5p
- mmu-miR-3071-5p
- mmu-miR-129-5p
- mmu-miR-7b-5p
- mmu-miR-1192
- mmu-miR-1960
- mmu-miR-3065-5p
- mmu-miR-5119
- mmu-miR-122-5p
- mmu-miR-466i-3p
- mmu-miR-181d-5p
- mmu-miR-329-3p
- mmu-miR-204-5p
- mmu-miR-218-5p
- mmu-miR-15a-5p
- mmu-miR-34b-5p
- mmu-miR-466l-5p
- mmu-miR-181a-5p
- mmu-miR-203-3p
- mmu-miR-340-5p
- mmu-miR-292a-5p
- mmu-miR-669p-5p
- mmu-miR-297a-5p
- mmu-miR-669f-3p
- mmu-miR-301b-3p
- mmu-miR-17-5p
- mmu-miR-1195
- mmu-miR-5104
- mmu-miR-24-3p
- mmu-miR-466d-3p

microRNA set: calcium ion homeostasis (GO:0055074)
